Alzheimer disease-presenilin pathway
Homo sapiens, PANTHER Pathway, Enrichment Map gene sets

Identifier: P00004

Genes (86):
ACTA1, ACTA2, ACTB, ACTBL2, ACTC1, ACTG1, ACTG2, ACTR2, AFDN, APBB2, APBB3, APH1B, APP, BACE1, BACE2, CD44, CDH1, CDH3, CTNNB1, DVL1, DVL2, DVL3, ERBB4, ERN1, FSTL1,
FZD1, FZD10, FZD2, FZD3, FZD4, FZD5, FZD6, FZD7, FZD8, FZD9, GSK3B, JUP, KAT5, KAT7, LEF1, LRP1, LRP1B, LRP2, LRP3, LRP4, LRP5, LRP6, NCSTN, NECTIN1, NOTCH1,
NOTCH2, NOTCH3, NOTCH4, PSEN1, PSEN2, PSENEN, RBPJ, RBPJL, TCF7L1, TCF7L2, TRIM2, TRIM3, TRPC1, TRPC4, TRPC5, TRPC6, TRPC7, WNT1, WNT10A, WNT10B, WNT11, WNT16, WNT2, WNT2B, WNT3,
WNT3A, WNT4, WNT5A, WNT5B, WNT6, WNT7A, WNT7B, WNT8A, WNT8B, WNT9A, WNT9B
